Cell type: neutrophil (normally intravascular only), large intestine
Species: Homo sapiens
Database: Human Reference Atlas ASCT+B tables
Located in: gut associated lymphoid tissue (GALT)/lamina propria; gut associated lymphoid tissue (GALT)/ lamina propria
Organ: large intestine
References: PMID:32160523 PMCID:PMC7155934; https://doi.org/10.1016/j.immuni.2020.02.001

Gene markers (2):
FUT4, FCGR3B

Protein markers (2):
- FCGR3B (Fc gamma receptor IIIb)
- FUT4 (fucosyltransferase 4)
